autophagic cell death
Mus musculus, Gene Ontology annotations

A form of programmed cell death that is accompanied by the formation of autophagosomes. Autophagic cell death is characterized by lack of chromatin condensation and massive vacuolization of the cytoplasm, with little or no uptake by phagocytic cells.

Identifier: GO:0048102
Synonyms: programmed cell death by macroautophagy
Parent terms: is a programmed cell death
Aspect: biological process
Evidence codes: IEA electronic annotation; IMP mutant phenotype; ISO sequence orthology; ISS sequence or structural similarity

Genes annotated directly (8):
- Acp2 (acid phosphatase 2, lysosomal): involved in, ISO
- Bnip3 (BCL2/adenovirus E1B interacting protein 3): involved in, ISO; IEA
- Cdkn1b (cyclin dependent kinase inhibitor 1B): involved in, IEA; ISO
- Cdkn2d (cyclin dependent kinase inhibitor 2D): involved in, IEA; ISO
- Ctsl (cathepsin L): involved in, ISS
- Lamp1 (lysosomal-associated membrane protein 1): involved in, ISO
- Sh3glb1 (SH3-domain GRB2-like B1 (endophilin)): involved in, IMP PMID:17891140; IEA; ISO
- Trp53inp1 (transformation related protein 53 inducible nuclear protein 1): involved in, ISS; IEA; ISO
